# optic papillitis

Organism: Homo sapiens
Source: Harmonizome dataset DISEASES Text-mining Gene-Disease Association Evidence Scores
Set type: disease
Association: gene-disease associations from automated text-mining of biomedical literature
Measurement: association by text-mining

Genes (22):
SYCN, DPYSL5, RCVRN, MRAP, EXTL3, ACE, HLA-C, TES, WDFY2, MLN, ANG, CS, SAG, CA2, IFNG, FLNA, CRP, LTF, CP, IFNB1, LYZ, VEGFA
